Organism: Homo sapiens
Source: GeneSigDB
Tissue: Stem Cell
Study organism: Human
Platform: affy_U133A
Source paper: PMID 18667080, TableS41

Genes (161):
VIM, ZIM2, NFATC1, IGFBP5, PIK3R1, TXN, SLC29A1, COL5A1, NR2F2, BACH2, WIF1, THBS1, HLA-B, POLE2, CXCL12, CTBP2, GADD45B, ADGRG2, CTSC, CCND1, ABCD4, BMP2, IGFBP7, DPYSL3, CCNB1,
LGR5, SNCAIP, FMOD, MKI67, TCF3, GALNT7, IGFBP3, SMAD6, DSC2, ACAA2, COL13A1, KRT5, VCAN, COL14A1, ARG2, ARL4C, LTBP2, HLA-C, PLPP3, WNT3, MATR3, GSTM5, PLAT, COL4A1, RASGRP1,
DCLK1, LY6D, FZD7, CDC6, RUNX1, TYR, AHR, AL928654.7, FGFR1, SERPINB2, CKS2, HLA-E, DDX39B, DPYSL2, COL1A2, MERTK, CRYM, LHX2, ADAMTS5, CNR1, PCSK2, DAB2, PLAGL1, ANXA2, MYC,
DUSP6, SCD, TCF7, ID2, HPGD, TRPS1, ST3GAL4, PRC1, CCZ1B, FBN2, HSPA1B, CDKN1C, CHEK1, TRIP6, ENPP1, CLCA2, PRDM5, WNT4, RRAGD, NASP, ID4, PRLR, ANXA1, LTBP1, PLAG1,
LPAR1, KRT15, INSIG1, LGALS7B, EDAR, TCF7L1, CCND2, POSTN, PAK3, SPIB, NOX4, CD200, CKMT1A, COL17A1, MFAP5, APP, COL3A1, FYN, RAB31, ALCAM, KRT6B, MITF, DKK3, ALDH7A1, ACTN1,
COL6A1, CCNB2, FOXC1, GADD45G, CYP1B1, SERPINB7, GPR87, CSPG4, RORA, L1CAM, LANCL1, TNC, DCT, GUCY1B1, VSNL1, MYH10, EFNB2, TGFBR2, DLX2, NBPF20, THBD, BDNF, ITM2A, IL6ST, EDNRB,
CLU, MYO1C, CPE, UGP2, SOX9, NFIB, GFRA1, RBMS1, GPM6B, PHLDA1, TGFBI

Signature: StemCell_Kocer08_185genes
Table S4. List of the genes that are differentially expressed in à6+/MHCI+cells vs. à6+/MHCI- cells and also expressed in murine hair follicle SCs (MHFSC). \-\"sign indicates that the gene is upregulated in à6+/MHCI- cells. The numbers that show the difference in the level of gene expression are in log2 scale."
